# delirium

Organism: Homo sapiens
Source: Harmonizome dataset GeneRIF Biological Term Annotations
Set type: biological term
Association: gene-biological term associations from literature-supported statements describing functions of genes
Measurement: association by literature curation

Genes (29):
ABCB1 ABCG2 ACHE APOE BCHE BDNF CCKAR CNR1 COMT CXCL8 CYP3A5 DBH DRD2 DRD3 GH1 GRIK3 IFNG IGF1 IL1RN IL6 IL6R LEP MAPT MTNR1B NR3C1
S100B SLC6A3 SNCA SOAT1
